positive regulation of chemokine (C-X-C motif) ligand 2 production
Mus musculus, Gene Ontology annotations

Any process that activates or increases the frequency, rate or extent of chemokine (C-X-C motif) ligand 2 production.

Identifier: GO:2000343
Synonyms: positive regulation of CCL2 secretion; positive regulation of CXCL2 production; positive regulation of MIP-2 production; positive regulation of MIP2 production; positive regulation of SCYB2 production
Parent terms: is a positive regulation of chemokine production; is a regulation of chemokine (C-X-C motif) ligand 2 production
Regulates: positively regulates chemokine (C-X-C motif) ligand 2 production
Aspect: biological process
Evidence codes: IBA biological aspect of ancestor; IDA direct assay; IEA electronic annotation; IGI genetic interaction; IMP mutant phenotype; ISO sequence orthology; NAS non-traceable author statement

Genes annotated directly (8):
- Cd74 (CD74 antigen (invariant polypeptide of major histocompatibility complex, class II antigen-associated)): involved in, IDA PMID:19413900
- Mif (macrophage migration inhibitory factor (glycosylation-inhibiting factor)): involved in, IDA PMID:18056708
- Tirap (toll-interleukin 1 receptor (TIR) domain-containing adaptor protein): involved in, IMP PMID:16301656; IBA
- Ccl5 (C-C motif chemokine ligand 5): involved in, NAS PMID:21293018
- Postn (periostin, osteoblast specific factor): involved in, ISO; IEA
- Lpl (lipoprotein lipase): involved in, IGI with RNAcentral:URS00005C83FD_10090 (occurs in macrophage) PMID:22963823
- Mcoln2 (mucolipin 2): acts upstream of or within, IMP (occurs in macrophage) PMID:26432893
- Hdac1 (histone deacetylase 1): involved in, IEA

Genes annotated directly: involved in, IEA; ISO (4):
Hmgb1 Tgfb1 Tlr4 Tnf

Genes annotated directly: involved in, ISO (4):
- Ccn1 (cellular communication network factor 1)
- Defb25 (defensin beta 25)
- Lrp1 (low density lipoprotein receptor-related protein 1)
- Mbp (myelin basic protein)
